# H3K4me1_Chondrocytes from Bone Marrow Derived Mesenchymal Stem Cell Cultured Cells

Organism: Homo sapiens
Source: Harmonizome dataset Roadmap Epigenomics Histone Modification Site Profiles
Set type: histone modification site profile
Association: gene-histone modification site profile associations by modification of histone near gene in cell or tissue
Measurement: histone DNA-binding by ChIP-seq

Genes (2162):
AAGAB, ABCA17P, ABCA3, ABCA5, ABCA9, ABCB4, ABCB8, ABCC2, ABCD1, ABCD2, ABCG1, ABCG2, ABCG4, ABHD1, ABHD11, ABHD17B, ABHD2, ABI3, ABI3BP, ABITRAM, ABL1, ABL2, ABLIM2, ABRAXAS1, ABT1,
ABTB1, ACAA2, ACACA, ACAD10, ACAD8, ACAD9, ACADL, ACCS, ACER2, ACER3, ACHE, ACIN1, ACO2, ACOT13, ACOT4, ACOT8, ACOX1, ACOX2, ACP3, ACP7, ACSM3, ACSM5, ACTC1, ACTR3C, ACTR5,
ACTR6, ACVR1C, ACYP2, ADA, ADAM23, ADAMTS15, ADAMTS19, ADAMTS20, ADAMTSL3, ADAT2, ADCK5, ADGB, ADGRB3, ADGRL4, ADH5, ADIRF, ADPRH, ADPRHL1, ADRA2A, ADRB1, AFF2, AFG1L, AFG3L1P, AFTPH, AGA,
AGBL2, AGBL5, AGK, AGMAT, AGPAT3, AGT, AGTPBP1, AGTR1, AHSA1, AK7, AKAP1, AKAP10, AKAP5, AKR7A2, AKR7A3, ALAS1, ALDH1A2, ALDH3A1, ALDH3A2, ALDH5A1, ALDOA, ALG10, ALG11, ALG12, ALG3,
ALG5, ALG6, ALG8, ALK, ALKAL1, ALOX12, ALOX5, ALS2CL, AMDHD1, AMER2, AMIGO1, AMZ2, ANAPC1, ANAPC15, ANAPC7, ANG, ANK2, ANK3, ANKDD1A, ANKEF1, ANKRA2, ANKRD16, ANKRD18B, ANKRD18DP, ANKRD26,
ANKRD28, ANKRD29, ANKRD30B, ANKRD36BP2, ANKRD37, ANKRD45, ANKRD49, ANKS1A, ANKS1B, ANKS3, ANXA2P1, AOX1, AP1S2, AP1S3, AP2A2, AP3B2, AP4B1, AP5M1, AP5S1, APBA3, APBB1, APBB2, APCDD1, APCDD1L, APOBEC3F,
APOBEC3H, APOD, APPL1, APRT, AQP11, ARAP1, ARB2A, ARC, ARFGEF3, ARFIP2, ARFRP1, ARHGAP19, ARHGAP19-SLIT1, ARHGAP20, ARHGAP26, ARHGAP32, ARHGAP33, ARHGAP44, ARHGAP6, ARHGEF28, ARHGEF3, ARHGEF7, ARIH2OS, ARK2C, ARL14,
ARL15, ARL3, ARL6, ARL6IP1, ARL6IP4, ARMC10, ARMC2, ARMC3, ARMC7, ARMC8, ARMH1, ARNT2, ARRB2, ARRDC1, ARTN, ARV1, AS3MT, ASAP1, ASB14, ASB3, ASGR2, ASNSD1, ASPHD1, ASXL3, ATAD2B,
ATE1, ATF1, ATG16L2, ATG2A, ATG4C, ATG4D, ATG9A, ATOH1, ATP10D, ATP1B2, ATP2C1, ATP5F1A, ATP5MC1, ATP5MJ, ATP5PD, ATP6V0A1, ATP8B3, ATP9B, ATRAID, ATRNL1, ATXN7L1, ATXN7L2, AUP1, AURKA, AXDND1,
B3GALT5-AS1, B4GALT2, B4GALT6, BAD, BAG1, BAHD1, BANF1, BARX1, BATF, BBOF1, BBOX1, BBS1, BBS4, BBS5, BCAM, BCAT2, BCCIP, BCKDHA, BCKDK, BCL10, BCL11A, BCL2A1, BCL7B, BCS1L, BEAN1,
BEND6, BET1L, BEX3, BFAR, BGN, BICRAL, BIK, BIN3, BIVM, BLM, BLTP2, BLVRB, BMERB1, BMP3, BMP8A, BMPER, BMPR1A, BMPR1B, BOC, BOLA1, BOLA3, BOLA3-DT, BOLL, BORA, BORCS8,
BORCS8-MEF2B, BPHL, BPI, BPNT1, BRAP, BRD3OS, BRD8, BRF1, BRINP2, BRIX1, BRME1, BRSK2, BRWD3, BST1, BTBD10, BTBD6, BTBD8, BTBD9, BTD, BTG4, BTN2A2, BYSL, C10orf71, C11orf52, C11orf65,
C14orf119, C14orf180, C14orf39, C16orf46, C16orf54, C17orf75, C18ORF21, C18orf54, C19orf44, C1GALT1C1, C1orf174, C1orf53, C1orf74, C1QL4, C1QTNF2, C22orf23, C2CD4B, C2orf15, C3AR1, C3orf18, C3orf80, C4orf36, C5orf63, C6orf118, C7orf57,
C8orf33, C9orf85, CA11, CA2, CA7, CA8, CABCOCO1, CACFD1, CACNA1C, CACNA1D, CACNA2D3, CACNB2, CADM2, CADPS2, CALCOCO1, CAMK1D, CAMK2N2, CAMK4, CAMTA2, CANX, CAP2, CAPN10, CAPN7, CAPS2, CARD9,
CARMIL3, CASP10, CASTOR1, CAT, CATSPERE, CATSPERT, CBX2, CBX3P2, CBX7, CBY1, CC2D2A, CCDC112, CCDC121, CCDC124, CCDC13, CCDC134, CCDC137, CCDC138, CCDC15, CCDC150, CCDC157, CCDC169, CCDC169-SOHLH2, CCDC171, CCDC175,
CCDC180, CCDC181, CCDC184, CCDC185, CCDC24, CCDC28A, CCDC39, CCDC43, CCDC6, CCDC61, CCDC69, CCDC81, CCDC83, CCDC88C, CCND2, CCNE1, CCNE2, CCNF, CCNG1, CCNI2, CCNQ, CCSAP, CCT6A, CCT6A2P, CD274,
CD34, CD46, CD80, CD8A, CD99P1, CDA, CDAN1, CDC14B, CDC25A, CDC42BPB, CDC5L, CDCA5, CDCA7, CDH15, CDH5, CDK10, CDK16, CDK19, CDK2, CDK5RAP1, CDKL2, CDKL4, CDKL5, CDKN2A-AS1, CDS1,
CDT1, CEACAM1, CEL, CELSR2, CELSR3, CENPBD1P, CENPH, CENPL, CENPO, CEP104, CEP131, CEP135, CEP15, CEP19, CEP57, CEP72, CEP76, CEP78, CEP83, CEP89, CERT1, CFAP107, CFAP119, CFAP144, CFAP161,
CFAP206, CFAP20DC, CFAP210, CFAP221, CFAP263, CFAP298, CFAP299, CFAP43, CFAP44, CFAP45, CFAP73, CFAP91, CFAP92, CFI, CGN, CGNL1, CH25H, CHAD, CHCHD1, CHCHD4, CHCHD6, CHD3, CHDH, CHEK2, CHERP,
CHFR, CHLSN, CHMP1A, CHMP4A, CHMP5, CHN1, CHRD, CHRDL2, CHRNA1, CHRNA5, CHST14, CHST2, CHST4, CHST5, CHST8, CHTF8, CIAO2B, CIAPIN1, CIMAP3, CIMIP6, CINP, CIPC, CIRSR, CIT, CITED1,
CITED2, CKAP4, CKAP5, CKLF, CKLF-CMTM1, CKMT2, CLCC1, CLDN20, CLDN23, CLGN, CLHC1, CLIC3, CLIP1, CLIP3, CLN3, CLN8, CLPTM1, CLPTM1L, CLSPN, CLSTN3, CLUHP3, CLVS2, CLYBL, CMC1, CMPK2,
CMSS1, CMTM8, CNPY1, CNPY2, CNPY4, CNTN5, CNTNAP2, COA4, COG1, COL13A1, COL14A1, COL23A1, COL25A1, COL4A3, COL4A4, COL6A4P1, COLEC11, COMMD4, COMMD8, COPG2, COQ3, COQ5, COQ9, CORO2A, CORO6,
COX11, COX14, COX4I1, COX5B, COX7A2, COXFA4L3, CPA1, CPA6, CPT1C, CPXM1, CR1L, CR2, CRACR2A, CREBRF, CREG1, CREG2, CRELD2, CRIP2, CRIP3, CRPPA, CRTAC1, CRYL1, CSDC2, CSF1R, CSNK1G1,
CSPP1, CSTF1, CSTF2, CT62, CTDSPL2, CTR9, CTSF, CTSH, CTSK, CTTNBP2, CTXN2, CWF19L1, CXADR, CXCL1, CXCL3, CXCR4, CYB5D1, CYB5R1, CYB5R2, CYFIP1, CYFIP2, CYP2J2, CYP2S1, CYP2U1, CYP39A1,
CYP7B1, D2HGDH, DACT3, DAPK1, DAPK2, DARS2, DAW1, DBF4B, DBI, DBNDD2, DBT, DBX2, DCAF17, DCHS1, DCLRE1A, DCLRE1B, DCPS, DCTN5, DCTN6, DCTPP1, DDIT4L, DDO, DDX1, DDX11, DDX12P,
DDX41, DDX51, DDX60, DDX60L, DEF8, DEGS2, DELE1, DEMA1, DENND1A, DENND6B, DERL3, DES, DEUP1, DEXI, DFFB, DGCR6, DHDH, DHFR, DHRS12, DHX30, DHX38, DHX57, DIAPH3, DIDO1, DIRAS3,
DISC1, DKFZP434A062, DLG4, DMAC2, DMAC2L, DMAP1, DMP1, DNAAF11, DNAAF19, DNAAF3, DNAAF4-CCPG1, DNAAF5, DNAAF8, DNAH10, DNAH11, DNAH6, DNAH8, DNAI7, DNAJB1, DNAJB14, DNAJC17, DNAJC27, DNAJC27-AS1, DNAJC28, DNAJC3,
DNAJC5B, DNAL1, DNAL4, DNALI1, DNER, DNM3, DNMBP-AS1, DNMT3B, DNPEP, DOCK2, DOCK8, DOK4, DOLPP1, DPH2, DPH3, DPH5, DPH6, DPP3, DPP7, DPY19L2, DPY19L2P4, DPY19L4, DPY30, DPYSL2, DPYSL5,
DRAM1, DRAM2, DRC2, DRC3, DRP2, DSCC1, DSN1, DST, DTNBP1, DTX3, DTX3L, DUS2, DUSP28, DXO, DYNC1H1, DYNC1I1, DYNLRB2, DYRK3, DZANK1, DZIP1L, EAF2, EBP, EBPL, ECE2, ECHDC3,
ECI1, ECI2, ECM2, ECT2L, EDEM2, EEF1A1, EEF1AKMT1, EEF1AKMT3, EEF1DP3, EEF2KMT, EEIG2, EFCAB10, EFCAB12, EFCAB13, EFCAB7, EFHC2, EFHD2, EFL1, EFNA5, EFNB2, EFNB3, EGFEM1P, EGFLAM, EGLN3, EGOT,
EGR1, EIF1AD, EIF2B1, EIF2B4, EIF2S1, EIF3I, EIF3K, EIF4E1B, EIF5B, ELMOD1, ELOF1, ELOVL2, ELOVL4, ELOVL7, ELP1, ELP6, EMC1, EMC3, EMC4, EMC8, EMCN, EME2, EMILIN2, EML1, EML5,
EMP3, EMSY, EN2, ENGASE, ENHO, ENKD1, ENO4, ENPP1, ENPP2, ENPP4, ENPP5, ENTPD5, ENTREP1, EOLA1, EPB41L4A, EPB41L5, EPHA1, EPHB6, EPHX2, EPSTI1, EPYC, ERAL1, ERBB2, ERCC3, ERCC8,
EREG, ERG28, ERGIC1, ERICH3, ERLEC1, ERMARD, ERMN, ERMP1, ERO1B, ERP44, ERVMER34-1, ESR2, ESRP1, ESYT3, ETNPPL, ETS1, EXO1, EXO5, EXOC2, EXOC5, EXOSC5, EXPH5, EXT2, F11R, F2RL1,
F2RL2, F2RL3, F3, FAAH, FAH, FAHD2A, FAIM2, FAM111B, FAM117A, FAM120A2P, FAM124A, FAM149A, FAM151B, FAM161A, FAM161B, FAM162B, FAM184B, FAM201A, FAM216A, FAM225A, FAM229B, FAM3A, FAM47E-STBD1, FAM50B, FAM53A,
FAM81A, FAM86EP, FAM86HP, FANCA, FANCF, FANCI, FARS2, FAXC, FBF1, FBH1, FBXL17, FBXO2, FBXO25, FBXO45, FBXW7, FCHO2, FCRLA, FCSK, FEN1, FERRY3, FETUB, FGF1, FGF14-IT1, FGF22, FGGY,
FHIP1A, FHIP1B, FHIT, FIBIN, FIZ1, FKBP14, FKBP5, FKBP8, FKTN, FLCN, FLJ30679, FLJ36777, FLNC, FLT1, FLYWCH2, FMC1, FMO4, FMO5, FN3KRP, FNBP1L, FNDC4, FOXD3, FOXH1, FOXJ1, FOXM1,
FOXRED2, FPGT, FPGT-TNNI3K, FRAS1, FRAT2, FREM3, FRMD3, FRS3, FSCN2, FSD1L, FTO, FUZ, FXYD5, GABPA, GADD45G, GADL1, GALE, GALNT1, GALNT11, GALNT6, GALNTL6, GAMT, GAPVD1, GARNL3, GATB,
GBGT1, GBP3, GBP4, GBP6, GBX1, GCA, GDAP1, GDF10, GDF7, GDPD3, GEMIN8, GET4, GFRA2, GGH, GGT1, GGT5, GHR, GID8, GIMAP2, GIN1, GINS2, GINS4, GIPC2, GIPR, GJC3,
GLCE, GLDC, GLOD4, GLS2, GM2A, GMDS, GMEB2, GMNC, GMPPA, GNA14, GNAL, GNB1, GNG10, GNG3, GNMT, GNPTAB, GNPTG, GNRHR2, GOLGA1, GOLGA2, GON7, GOT1L1, GPAT3, GPATCH1, GPC2,
GPC5, GPM6B, GPN3, GPR137B, GPR155, GPR158, GPR161, GPR176, GPR3, GPR37, GPR75, GPR75-ASB3, GPR83, GPRC5B, GPS1, GPSM1, GPX3, GRAMD2B, GRIA1, GRIA4, GRIN3A, GRK6, GRM8, GRPEL1, GRWD1,
GSDMC, GSDMD, GSTM2, GSTM4, GSTT1, GTF2E1, GTF2H1, GTF2H3, GTF3C1, GTF3C3, GTF3C5, GUCY1A2, H2AC16, H2AC17, H2AC20, H2AC25, H2AC8, H2BC10, H2BC18, H2BC21, H2BC26, H2BC5, H2BC6, H2BC9, H4C3,
HACD1, HACD2, HAND1, HAP1, HAR1B, HARS1, HARS2, HAUS3, HAUS6, HCAR1, HCK, HCRTR2, HDAC1, HDAC11, HDAC9, HEBP2, HELLS, HELQ, HELZ2, HEMK2, HENMT1, HERC1, HERC5, HES1, HES4,
HEXD, HEXIM2, HHEX, HHIP, HIF1A-AS2, HIGD2B, HINFP, HIRIP3, HIVEP3, HJURP, HLA-H, HLA-L, HLCS, HMCES, HMG20B, HMGA1P7, HMGB2, HMGCLL1, HMGCS2, HMSD, HMX3, HNRNPUL1, HNRNPUL2, HNRNPUL2-BSCL2, HOXC13,
HOXD1, HPCAL4, HPS5, HPSE, HRAS, HRH1, HS3ST2, HS6ST3, HSCB, HSD52, HSPA14, HTR1E, HTR7, HUNK, HYAL3, HYI, HYKK, ICA1L, ICAM1, ICE1, IDE, IDH3A, IDH3B, IDH3G, IDNK,
IDO1, IDUA, IFIH1, IFIT1, IFT20, IFT22, IGBP1, IGFBP1, IGSF3, IGSF9, IK, IKBKB, IKBKG, IL10RA, IL12A, IL15, IL17D, IL17RB, IL31RA, IL7R, ILDR2, IMMP1L, IMMT, ING3, ING4,
INMT, INMT-MINDY4, INO80D, INPP5A, INPP5J, INPPL1, INSR, INTS4, IPO8, IQCB1, IQCH, IQGAP2, IRAK1BP1, IRAK2, IRF5, IRGQ, IRX6, ISCA2, ISG15, ISLR2, ISM1, ISM2, ISOC1, ISY1, ISY1-RAB43,
ITGA10, ITGB3BP, JAM2, JOSD2, JPH2, KANK1, KATNAL2, KATNB1, KBTBD4, KCNA1, KCNA3, KCNAB2, KCND1, KCNE3, KCNH1, KCNIP4, KCNJ13, KCNJ2, KCNJ5-AS1, KCNK12, KCNK13, KCNK2, KCNK3, KCNMB1, KCNMB4,
KCNQ4, KCNQ5, KCNRG, KCNS3, KCNT2, KCTD12, KCTD18, KCTD19, KCTD7, KCTD8, KDF1, KDSR, KGD4, KIAA0319, KIAA0586, KIAA0825, KIAA0930, KIAA1143, KIAA1549, KIAA1958, KIF15, KIF16B, KIF20A, KIF23, KIF3B,
KIF6, KIZ, KLHDC10, KLHDC4, KLHL23, KLHL27, KLHL32, KLHL33, KLHL4, KLRG2, KNOP1, KNSTRN, KPNA5, KPTN, KRABD3, KREMEN2, KRT14, KRT19, KRT8, KRTAP1-1, L2HGDH, L3MBTL1, LACTB, LAMA3, LAMP3,
LAMTOR4, LANCL1, LARGE1, LARS2, LCA5, LCLAT1, LDHD, LDLRAP1, LEMD2, LETMD1, LGALS12, LGALS9, LGI2, LGR5, LHCGR, LHFPL3, LIG1, LIMA1, LIMD2, LIMK1, LIN7B, LINC00092, LINC00174, LINC00303, LINC00310,
LINC00313, LINC00324, LINC00473, LINC00482, LINC00511, LINC00525, LINC00526, LINC00612, LINC00619, LINC01816, LINC02694, LINC02716, LINC02872, LINGO1, LIPT1, LIPT2, LKAAEAR1, LLGL2, LMBR1, LMF2, LMNTD1, LOC100129620, LOC100130950, LOC100130987, LOC100131347,
LOC100131655, LOC100270804, LOC100287015, LOC100288974, LOC100379224, LOC100499194, LOC100499484, LOC100505715, LOC100506023, LOC100506469, LOC100506474, LOC100506895, LOC100507053, LOC100507346, LOC100507462, LOC100507557, LOC151174, LOC152225, LOC155060, LOC221122, LOC257396, LOC283194, LOC285000, LOC285626, LOC286189,
LOC339529, LOC339803, LOC339807, LOC344967, LOC375196, LOC389705, LOC389765, LOC391322, LOC440028, LOC440461, LOC554206, LOC554223, LOC643923, LOC644145, LOC644554, LOC646862, LOC652276, LOC728024, LOC728392, LONRF1, LPAR2, LPAR3, LPAR5, LPIN2, LPIN3,
LRFN2, LRFN5, LRIG1, LRP3, LRRC20, LRRC34, LRRC36, LRRC41, LRRC49, LRRC71, LRRC8B, LRRC8D, LRRCC1, LRRIQ3, LRRN1, LRRN2, LRRTM1, LSMEM2, LSS, LTBP1, LTBP3, LUZP2, LVRN, LY6K, LYAR,
LYPD3, LYPD6B, LYRM4, LYRM9, LYSMD1, LYSMD2, LYVE1, LZIC, LZTFL1, MACF1, MACROD1, MAD1L1, MAGEH1, MAL2, MALSU1, MAN2B2, MAN2C1, MANEA, MANSC1, MAP3K10, MAP3K13, MAP3K14, MAP3K9, MAP4K2, MAP6D1,
MAP9, MAPK11, MAPK3, MAPK9, MAPKAPK5-AS1, MARCHF2, MARCKSL1, MARF1, MARK1, MARK2P9, MARVELD2, MATK, MBOAT1, MBTD1, MC4R, MCC, MCCC1, MCEE, MCF2L2, MCM10, MCM3, MCM3AP, MCM3AP-AS1, MCM4, MCM5,
MCMBP, MCMDC2, MCPH1, MDGA1, MDH2, ME1, ME2, MEAF6, MED11, MED12, MED16, MED18, MED20, MED23, MED7, MEGF11, MELTF-AS1, MEOX1, MESTIT1, METAP1D, METRN, METTL1, METTL14, METTL21A, METTL26,
METTL2A, MFAP1, MFN1, MFSD11, MFSD6, MGAT4A, MGC12916, MGC72080, MGMT, MICAL1, MICU3, MID2, MIDEAS, MIDN, MINDY1, MIOS, MIPOL1, MIR1258, MIR1288, MIR1470, MIR148A, MIR15B, MIR16-2, MIR17, MIR185,
MIR18A, MIR190A, MIR199B, MIR19A, MIR19B1, MIR20A, MIR2277, MIR26A1, MIR298, MIR3136, MIR3154, MIR3160-1, MIR3178, MIR3185, MIR3198-2, MIR320A, MIR329-2, MIR34B, MIR3606, MIR3621, MIR3655, MIR3656, MIR3692, MIR374A, MIR3938,
MIR3978, MIR4287, MIR4317, MIR4437, MIR4451, MIR4469, MIR4491, MIR449C, MIR4519, MIR4645, MIR4691, MIR4741, MIR4767, MIR4783, MIR4792, MIR4797, MIR548AD, MIR568, MIR589, MIR623, MIR628, MIR636, MIR641, MIR802, MIR933,
MIS12, MISO1, MITF, MLC1, MLF1, MLLT10, MLNR, MLPH, MMAB, MMACHC, MMP10, MMP13, MMP24, MMP25, MMP3, MND1, MOAP1, MOB3A, MOCS2, MOGAT1, MORN2, MPC1, MPC2, MPHOSPH10, MPI,
MPND, MPP1, MPPE1, MPV17L2, MPZL3, MRE11, MRGPRE, MRI1, MROH2B, MROH8, MRPL1, MRPL15, MRPL16, MRPL18, MRPL21, MRPL22, MRPL43, MRPL46, MRPL55, MRPL58, MRPL9, MRPS11, MRPS12, MRPS18C, MRPS27,
MRPS7, MRPS9, MRTO4, MSANTD2, MSH2, MSH3, MSRA, MST1, MST1R, MT1A, MT1F, MT1IP, MTA3, MTERF4, MTG2, MTHFD2L, MTHFR, MTHFS, MTIF2, MTMR1, MTNR1B, MTRF1, MTRNR2L3, MTUS1, MUTYH,
MVB12A, MXD1, MYBBP1A, MYBPC2, MYCBP, MYCBP2, MYCN, MYDGF, MYH3, MYL6B, MYLK-AS1, MYO1F, MYO7A, MYPOP, MYRIP, MZT1, MZT2B, N4BP2, NAA38, NAA60, NAA80, NAALAD2, NACAD, NAE1, NAGK,
NAMPT, NANP, NAT9, NAV2-AS4, NAXE, NBPF3, NCAM2, NCAPD2, NCBP3, NDRG2, NDST1, NDUFA13, NDUFA2, NDUFA6, NDUFA7, NDUFAF1, NDUFAF2, NDUFAF4, NDUFAF5, NDUFAF6, NDUFAF8, NDUFB5, NDUFB7, NDUFB9, NDUFS3,
NDUFV1, NDUFV3, NECAB1, NEDD4L, NEFH, NEFL, NEGR1, NEK10, NEK3, NEK4, NEU1, NEURL2, NEURL4, NEXN, NFKBID, NFKBIZ, NGDN, NHSL1-AS1, NICN1, NICOL1, NIN, NIPA2, NIPAL1, NIPBL, NIPSNAP1,
NIPSNAP3B, NIT2, NKAPL, NKIRAS1, NKRF, NKX1-2, NKX2-1, NKX2-2, NKX6-1, NLRP14, NLRP3, NLRX1, NME5, NME6, NMI, NMRAL2P, NMT2, NMUR1, NNAT, NOA1, NOC3L, NOL4, NOL9, NOS1AP, NPAS1,
NPAS2, NPC2, NPHP1, NPHP4, NPM2, NPPC, NPTX1, NPY1R, NR1H3, NR2C1, NR4A3, NRAS, NRBP2, NRG1, NRG4, NRGN, NRK, NRXN1, NSFL1C, NSL1, NSUN5, NSUN7, NT5C, NT5C1A, NT5C3A,
NT5E, NTF3, NTHL1, NTN1, NTNG1, NTRK3, NUAK1, NUB1, NUBP1, NUDT15, NUDT16L1, NUDT16L2P, NUDT17, NUDT6, NUDT8, NUP210L, NUP93, NUSAP1, NWD1, NXF1, NXPE2, NXPH2, OAS1, OAS3, OBI1,
ODAPH, ODF2, OFD1, OGFOD3, OGFRL1, OIP5, ONECUT1, OPA1, OPLAH, ORC1, ORC2, OSBP2, OSGEPL1, OSTM1, OTUD6B, OTULINL, OTX1, OVOL1, OVOL2, OXCT1, OXNAD1, OXT, P2RX4, P2RX6, P2RY1,
P2RY12, P2RY2, PA2G4P4, PAAF1, PABIR1, PABPC1L, PACS1, PACS2, PACSIN1, PAIP1, PAIP2B, PAK1, PAK6-AS1, PALB2, PALM2AKAP2, PAN2, PANX2, PANX3, PAQR9, PARD3B, PARP2, PARPBP, PARS2, PARVG, PATJ,
PAXIP1, PCDH1, PCDH9, PCDHGA10, PCED1A, PCLO, PCMT1, PCSK4, PCSK7, PDCD11, PDCD1LG2, PDCD5, PDCL3, PDE10A, PDE1B, PDE1C, PDE8B, PDIK1L, PDLIM3, PDP1, PDX1, PDZD9, PECAM1, PECR, PEG10,
PEMT, PER3, PERP, PET100, PEX1, PEX10, PEX11G, PEX16, PEX26, PEX7, PF4V1, PFAS, PFKM, PFN4, PGAM1, PGAM5, PGAP3, PGBD1, PGBD2, PGBP, PGCKA1, PGPEP1, PHACTR2, PHB1, PHB2,
PHETA1, PHF20, PHF5A, PHKG1, PHOSPHO2, PHOSPHO2-KLHL23, PHYHIPL, PICK1, PIEZO2, PIGA, PIGB, PIGK, PIGU, PIGX, PIGY, PIGZ, PIK3CD, PIM2, PIMREG, PITHD1, PJA2, PJVK, PKIG, PKMYT1, PLA2G12A,
PLA2G4C, PLA2G5, PLA2R1, PLAAT4, PLAAT5, PLAC8, PLAG1, PLBD1, PLCB1, PLCG2, PLCL1, PLCXD1, PLEKHA7, PLEKHD1, PLEKHF1, PLEKHG4, PLEKHM3, PLK4, PLLP, PLOD3, PLPPR4, PLPPR5, PLXDC2, PM20D2, PMCH,
PMEL, PMM2, PMP2, PMVK, PNMA2, PNO1, PODN, PODNL1, PODXL, POGLUT2, POLA1, POLA2, POLB, POLD1, POLD3, POLDIP2, POLE, POLE4, POLH, POLR1A, POLR1C, POLR1D, POLR2A, POLR2F, POLR2I,
POLR3D, POLR3F, POLR3G, POLR3K, POM121L2, POMGNT2, PON3, POP4, POP7, POU2AF1, PP12613, PPARA, PPDPF, PPFIA2, PPFIBP2, PPIF, PPIL1, PPIL6, PPM1E, PPP1R21, PPP1R36, PPP1R42, PPP1R7, PPP1R9B, PPP2R5C,
PPP2R5E, PPP4R1, PRCD, PRCP, PRDX6, PRELID2, PREX2, PRH1-PRR4, PRKAA1, PRKAA2, PRKAB2, PRKACB, PRKCE, PRKCH, PRKDC, PRKG1, PRKN, PRKRA, PRKRIP1, PRMT3, PRMT7, PRP4K, PRPF31, PRPF38A, PRPF40A,
PRPF6, PRPH, PRR11, PRR29, PRRG1, PRRT3, PRRT4, PRTG, PRUNE1, PRXL2A, PRXL2B, PSMC4, PSMD3, PSME1, PSMG1, PTCD2, PTCD3, PTDSS1, PTDSS2, PTENP1, PTGER1, PTGER4, PTGR2, PTH2R, PTK2,
PTK6, PTOV1, PTPMT1, PTPRF, PTPRZ1, PTRH1, PTRHD1, PWP1, PXMP2, PXMP4, PYROXD2, QARS, QPCT, QPCTL, QRFP, QRFPR, QRSL1, R3HDM1, RAB11FIP4, RAB15, RAB1B, RAB27A, RAB2B, RAB30, RAB3A,
RAB3C, RAB3IL1, RAB3IP, RAB40A, RAB40B, RAB40C, RAB6B, RAB8B, RABEP2, RABGAP1L, RABIF, RABL3, RAC3, RACGAP1, RAD17, RAD18, RAD21L1, RAD51, RAD51AP1, RAD51AP2, RAD51C, RAD9A, RAET1K, RAET1L, RALBP1,
RAMAC, RANBP10, RANBP3L, RAPGEF3, RAPGEF4, RARB, RARRES1, RASGRF2, RASGRP1, RASSF6, RAVER1, RAVER2, RAX, RBBP8, RBFA, RBL1, RBM11, RBM20, RBM42, RBM48, RBM7, RBMX2, RBP1, RCAN1, RCAN3,
RCAN3AS, REEP6, RELCH, RELL1, RERG, RFC3, RFC4, RFC5, RFNG, RFWD3, RFX3, RFX5, RFX7, RGL2, RGS10, RGS17, RGS2, RGS22, RGS7BP, RGS9, RHBDL3, RHBG, RHCG, RHEBL1, RHNO1,
RHOD, RHOJ, RHOQ, RHOV, RHPN1, RHPN1-AS1, RIBC2, RIGI, RIIAD1, RILP, RIMKLA, RIMS1, RIN1, RINL, RIPOR3, RIPPLY2, RIPPLY3, RITA1, RMI2, RMND5B, RNASE4, RNASEH1, RNASEL, RNASET2, RND1,
RNF112, RNF126P1, RNF157, RNF214, RNF224, RNF25, RNF34, RNF4, RNF43, RNGTT, RNLS, RNPS1, ROCK2, ROGDI, ROR2, RPA1, RPA2, RPF2, RPIA, RPL21P44, RPL23AP53, RPL37A, RPL39L, RUBCNL, SACK1B,
SACK1H, SGF29, SHFL, SHISAL2B, SIRAL1, SLC49A4, SLC66A1, SLC66A2, SLC66A3, SLC67A2, SLC71A1, SLC75A1, SLEAR, SLF1, SMIM26, SNHG28, SNORD139, SPMIP4, SPOUT1, SPRING1, SVBP, TAFA2, TEPSIN, TIMCC, TIMM29,
TMEM121B, TMT1B, TOGARAM2, TRMO, TWNK, USF3, UTP4, VCF2, VPS50, YJU2, ZNF473CR, ZNF875
